microRNA set: ALG14
Species: Homo sapiens
Database: miEAA, miRTarBase mature

microRNAs (89):
hsa-miR-6879-3p hsa-miR-4753-5p hsa-miR-4689 hsa-miR-4659a-5p hsa-miR-6717-5p hsa-miR-6773-3p hsa-miR-221-5p hsa-miR-1288-5p hsa-miR-3125 hsa-miR-500a-3p hsa-miR-514a-5p hsa-miR-4314 hsa-miR-4714-5p hsa-miR-139-3p hsa-miR-4468 hsa-miR-6859-5p hsa-miR-3652 hsa-miR-4786-5p hsa-miR-6502-3p hsa-miR-582-5p hsa-miR-4793-3p hsa-miR-3150b-3p hsa-miR-32-5p hsa-miR-3135b hsa-miR-363-3p
hsa-miR-4659b-5p hsa-miR-661 hsa-miR-124-3p hsa-miR-3157-5p hsa-miR-3664-5p hsa-miR-6858-5p hsa-miR-500b-3p hsa-miR-504-3p hsa-miR-6499-3p hsa-miR-6888-5p hsa-miR-3681-3p hsa-miR-92b-3p hsa-miR-8055 hsa-miR-526b-5p hsa-miR-606 hsa-miR-7-5p hsa-miR-508-5p hsa-miR-4735-3p hsa-miR-4784 hsa-miR-18a-5p hsa-miR-939-3p hsa-miR-506-3p hsa-miR-4486 hsa-miR-215-3p hsa-miR-664a-5p
hsa-miR-4793-5p hsa-miR-6720-5p hsa-miR-4649-5p hsa-miR-4794 hsa-miR-8073 hsa-miR-7854-3p hsa-miR-4534 hsa-miR-367-3p hsa-miR-496 hsa-miR-101-3p hsa-miR-216a-3p hsa-miR-4695-3p hsa-miR-766-3p hsa-miR-7161-3p hsa-miR-5197-3p hsa-miR-4477a hsa-miR-92a-3p hsa-miR-1253 hsa-miR-4430 hsa-miR-4710 hsa-miR-8082 hsa-miR-6807-5p hsa-miR-205-3p hsa-miR-4742-3p hsa-miR-122-5p
hsa-miR-5186 hsa-miR-767-5p hsa-miR-575 hsa-miR-6512-3p hsa-miR-6849-3p hsa-miR-3916 hsa-miR-5698 hsa-miR-25-3p hsa-miR-6729-5p hsa-miR-128-3p hsa-miR-143-5p hsa-miR-4676-5p hsa-miR-7703 hsa-miR-18b-5p
